Organism: Rattus norvegicus
Source: Reactome, Enrichment Map gene sets
Note: members projected from human orthologs

Genes (41):
Rad50, Nbn, Hira, Mre11, H2bc1, Terf2ip, Ubn1, Ccna2, Cdkn1b, Terf2, H2az2, H2ac4, H4c1, H2ac18, Tinf2, Hist1h2bc, H2aj, Hist1h2bq, H2ab2, Pot1, Tp53, H2bc12, Acd, H2bc27, Cdkn1c,
Ccna1, ENSRNOG00000066901, ENSRNOG00000062927, Cdk2, Kat5, Atm, Terf1, Ccne2, Asf1a, H2ax, Hist1h2bo, H2ac10, Cdkn1a, Cabin1, Ep400, Ccne1

Pathway: DNA Damage Telomere Stress Induced Senescence
Identifier: R-RNO-2559586.1
